Akkermansia muciniphila ATCC BAA-835: curated Gene Ontology annotations
Source: UniProt-GOA
Evidence codes: EXP inferred from experiment; IDA direct assay

chitobiose catabolic process (biological process, GO:0052781)
- Amuc_2018 (Beta-hexosaminidase Amuc_2018): involved in, IDA PMID:29304441

polysaccharide catabolic process (biological process, GO:0000272)
- Amuc_2018: involved in, IDA PMID:29304441; involved in, IDA PMID:30846208

beta-N-acetylgalactosaminidase activity (molecular function, GO:0032428)
- Amuc_0868 (Beta-N-acetylhexosaminidase Amuc_0868): enables, EXP PMID:38684911
- Amuc_2018: enables, IDA PMID:29304441; enables, IDA PMID:30846208

beta-N-acetylglucosaminidase activity (molecular function, GO:0016231)
- Amuc_2018: enables, IDA PMID:30846208; enables, IDA PMID:29304441

beta-N-acetylhexosaminidase activity (molecular function, GO:0004563)
- Amuc_0868: enables, EXP PMID:32819592
- Amuc_2018: enables, EXP PMID:30846208; enables, EXP PMID:29304441
- Amuc_2136 (Beta-hexosaminidase Amuc_2136): enables, EXP PMID:31345574
